regulation of gluconeogenesis by regulation of transcription from RNA polymerase II promoter
Homo sapiens, miEAA, miRPathDB GO Biological process mature

microRNAs (4):
hsa-miR-5681a, hsa-miR-203a-3p, hsa-miR-17-5p, hsa-miR-183-5p
